# Proximal spinal muscular atrophy type 1

Organism: Homo sapiens
Source: Orphanet rare diseases and associated genes

A rare genetic motor neuron disorder characterized by degeneration of alpha motor neurons in the spinal cord and lower brainstem manifesting within the first six months of life with severe and progressive muscle weakness, including respiratory insufficiency and dysphagia. Classically, before the introduction of disease-modifying therapies, patients with proximal spinal muscular atrophy (SMA) type 1 never achieved independent sitting.

Associated genes (3):
- SMN1 (survival of motor neuron 1, telomeric): disease-causing germline mutation(s), PMID:20301526
- NAIP (NLR family apoptosis inhibitory protein): modifying germline mutation, PMID:11912351
- SMN2 (survival of motor neuron 2, centromeric): modifying germline mutation, PMID:20301526

Identifier: ORPHA:83330
Parent terms: is a Proximal spinal muscular atrophy
